16597596-TableS1-6
Homo sapiens, Enrichr library GeneSigDB

Study: PMID:16597596
Set type: gene signatures transcribed from tables of published papers
Resource: https://pubmed.ncbi.nlm.nih.gov/22110038/

Genes (44):
NCF2 FCGR2A CX3CR1 CAMK1 OSTF1 LILRA6 CCND2 GNS CAST STS SIRPB1 CTSZ HNMT GAA VNN2 FBP1 FGR UBE2D1 CASP1 NCF1C MYOF CCR1 CD1D ANXA2P3 AOAH
FGL2 HCK HK3 CTSH VCAN CYBB LILRA1 SAMHD1 ENTPD1 TLR5 PSAP FTL PTAFR LILRB2 AC012085.1 CCPG1 CD86 EPB41L3 AP1S2
